Disease: Bardet-Biedl syndrome 4
Species: Xenopus tropicalis
Database: Alliance of Genome Resources disease annotations
Description: A Bardet-Biedl syndrome that has material basis in homozygous mutation in the BBS4 gene on chromosome 15q24.
Identifier: DOID:0110126
Synonyms: BBS4; BBS4-related condition
Parent terms: is a Bardet-Biedl syndrome
Evidence codes: IEA electronic annotation

Associated genes (1):
- bbs4 (Bardet-Biedl syndrome 4): implicated via orthology, IEA based on BBS4 (Hsa), Bbs4 (Mmu)
